Gene set: SCF ubiquitin ligase complex
Species: Homo sapiens
Database: Harmonizome dataset GO Cellular Component Annotations 2023
Description: A ubiquitin ligase complex in which a cullin from the Cul1 subfamily and a RING domain protein form the catalytic core; substrate specificity is conferred by a Skp1 adaptor and an F-box protein. SCF complexes are involved in targeting proteins for degradation by the proteasome. The best characterized complexes are those from yeast and mammals (with core subunits named Cdc53/Cul1, Rbx1/Hrt1/Roc1). (Gene Ontology, GO_0019005)
Link: http://amigo.geneontology.org/amigo/term/GO:0019005
Set type: cellular component
Association: gene-cellular component associations from curated gene annotations
Measurement: association by literature curation

Genes (62):
AMN1, BTRC, CCNF, CKS1B, CKS2, CUL1, CUL2, CUL5, DAW1, DMAC2, FBH1, FBXL12, FBXL13, FBXL14, FBXL15, FBXL16, FBXL17, FBXL18, FBXL19, FBXL2, FBXL20, FBXL21P, FBXL3, FBXL4, FBXL5,
FBXL6, FBXL7, FBXL8, FBXL9P, FBXO15, FBXO17, FBXO2, FBXO25, FBXO27, FBXO3, FBXO31, FBXO32, FBXO38, FBXO39, FBXO4, FBXO42, FBXO44, FBXO45, FBXO6, FBXO7, FBXO9, FBXW11, FBXW4, FBXW5, FBXW7,
NCCRP1, PRKN, RBX1, SKP1, SKP2, SPSB1, SPSB2, SPSB3, SPSB4, TMEM183A, TMEM183BP, USP47
